# trigeminal ganglion

Organism: Danio rerio
Source: ZFIN single-gene phenotypes, by affected structure or process
Aspect: zebrafish anatomy

A prominent collection of touch-sensory neurons of the trigeminal or fifth cranial nerve, positioned beside the brain between the eye and the ear.

Genes whose perturbation gives this phenotype (32):
- cbfb (core-binding factor subunit beta): (absent) cbfb<w128/w128> (AB) ZDB-PUB-170715-2; (increased amount) cbfb<w128/w128> (AB) ZDB-PUB-170715-2; (decreased amount) cbfb<w128/w128> (AB) ZDB-PUB-170715-2; 1 more
- cdh1 (cadherin 1, type 1, E-cadherin (epithelial)): (neuron disorganized) cdh1<rk3/rk3> ZDB-PUB-050523-7; (neuron distributed) cdh1<rk3/rk3> ZDB-PUB-050523-7; (mislocalised laterally) cdh1<rk3/rk3> ZDB-PUB-050523-7
- cdh6 (cadherin 6): (fragmented) WT + MO3-cdh6 ZDB-PUB-110602-10; (irregularly shaped) WT + MO3-cdh6 ZDB-PUB-110602-10
- chd7 (chromodomain helicase DNA binding protein 7): (axon decreased amount) AB + MO1-chd7 ZDB-PUB-120301-9; (axon decreased length) AB + MO1-chd7 ZDB-PUB-120301-9
- clstn1 (calsyntenin 1): (collateral sprouting decreased occurrence) AB + MO2-clstn1 ZDB-PUB-140712-16; (axon decreased branchiness) AB + MO2-clstn1 ZDB-PUB-140712-16
- cntn2 (contactin 2): (dispersed) rw0Tg + MO1-cntn2 ZDB-PUB-081121-15; (disorganized) rw0Tg + MO1-cntn2 ZDB-PUB-081121-15
- cxcl12a (C-X-C motif chemokine ligand 12a): (axon position) WT + MO4-cxcl12a ZDB-PUB-070212-29
- cxcl12b (C-X-C motif chemokine ligand 12b): (axon position) WT + MO1-cxcl12b ZDB-PUB-070212-29
- cxcr4b (C-X-C motif chemokine receptor 4b): (axon position) WT + MO2-cxcr4b ZDB-PUB-070212-29
- diras1a (DIRAS family GTPase 1a): (neuron decreased amount) as8Tg + MO1-diras1a ZDB-PUB-151205-5; (neuron decreased branchiness) as8Tg + MO1-diras1a ZDB-PUB-151205-5; (decreased size) as8Tg + MO1-diras1a ZDB-PUB-151205-5; 1 more
- diras1b (DIRAS family GTPase 1b): (neuron decreased branchiness) as8Tg + MO1-diras1b ZDB-PUB-151205-5; (decreased size) as8Tg + MO1-diras1b ZDB-PUB-151205-5; (neuron decreased amount) as8Tg + MO2-diras1b ZDB-PUB-151205-5; 1 more
- disc1 (DISC1 scaffold protein): (glial cell increased amount) WT + MO3-disc1 ZDB-PUB-090706-20
- fmr1 (fragile X messenger ribonucleoprotein 1): (axon terminus increased amount) WT + MO1-fmr1 + MO2-fmr1 ZDB-PUB-061031-11; (has fewer parts of type sensory neuron) WT + MO1-fmr1 + MO2-fmr1 ZDB-PUB-061031-11; (axon increased branchiness) WT + MO1-fmr1 + MO2-fmr1 ZDB-PUB-061031-11
- gemin2 (gem nuclear organelle associated protein 2): (axon decreased amount) AB + MO2-gemin2 ZDB-PUB-071125-4
- irx4a (iroquois homeobox 4a): (neuron decreased amount) WT + MO5-irx4a ZDB-PUB-090106-31
- mecp2 (methyl CpG binding protein 2): (axon arborization disrupted) AB + MO5-mecp2 ZDB-PUB-160107-6; (axon branchiness) AB + MO5-mecp2 ZDB-PUB-160107-6; (axon decreased length) AB + MO5-mecp2 ZDB-PUB-160107-6; 7 more
- mib1 (MIB E3 ubiquitin protein ligase 1): (has extra parts of type sensory neuron) mib1<ta52b/ta52b> ZDB-PUB-970210-17; (sensory neuron apoptotic) mib1<ta52b/ta52b> ZDB-PUB-081218-29
- mmp25b (matrix metallopeptidase 25b): (axon misrouted) rw0Tg + MO1-mmp25b ZDB-PUB-140731-4
- neo1a (neogenin 1a): (neuron decreased amount) WT + MO2-neo1a ZDB-PUB-040415-3
- p2rx3a (purinergic receptor P2X, ligand-gated ion channel, 3a): (malformed) sl1Tg + MO1-p2rx3a ZDB-PUB-090622-4
- pgk1 (phosphoglycerate kinase 1): (decreased amount) pgk1<x40/x40> ZDB-PUB-200428-2
- pla2g6 (phospholipase A2, group VI (cytosolic, calcium-independent)): (decondensed) TL + MO1-pla2g6 + MO4-tp53 ZDB-PUB-180119-5; (increased width) TL + MO1-pla2g6 + MO4-tp53 ZDB-PUB-180119-5; (increased length) TL + MO1-pla2g6 + MO4-tp53 ZDB-PUB-180119-5; 1 more
- prnprs3 (prion protein, related sequence 3): (apoptotic) WT + MO4-prnprs3 ZDB-PUB-101108-21; (morphology) WT + MO4-prnprs3 ZDB-PUB-101108-21
- ptpn11a (protein tyrosine phosphatase non-receptor type 11a): (decreased amount) WT + MO4-ptpn11a ZDB-PUB-100525-19; (decreased amount) WT + MO3-ptpn11a ZDB-PUB-100525-19
- rad21a (RAD21 cohesin complex component a): (decreased size) rad21a<nz171/nz171> (AB) ZDB-PUB-070629-1
- robo2 (roundabout, axon guidance receptor, homolog 2 (Drosophila)): (axon collateral increased length) robo2<ti272z/ti272z>; a128Tg ZDB-PUB-120106-15; (sensory neuron has extra parts of type sensory neuron presynaptic active zone) robo2<ti272z/ti272z>; a128Tg ZDB-PUB-120106-15; (axon increased branchiness) robo2<ti272z/ti272z>; a128Tg ZDB-PUB-120106-15
- runx3 (RUNX family transcription factor 3): (absent) runx3<w144/w144> (AB) ZDB-PUB-170715-2; (increased amount) runx3<w144/w144> (AB) ZDB-PUB-170715-2; (absent) runx3<w144/w144>; a129Tg (AB) ZDB-PUB-170715-2; 1 more
- sf3b1 (splicing factor 3b, subunit 1): (disorganized) sf3b1<b460/b460> ZDB-PUB-120510-6; (neuron decreased amount) sf3b1<b460/b460> ZDB-PUB-120510-6
- slc2a1a (solute carrier family 2 member 1a): (neuron decreased amount) WT + MO1-slc2a1a ZDB-PUB-060323-23
- srrm4 (serine/arginine repetitive matrix 4): (axon decreased length) zf154Tg + MO1-srrm4 + MO4-tp53 ZDB-PUB-090914-41
- ssbp3a (single stranded DNA binding protein 3a): (axon decreased amount) WIK + MO1-ssbp3a ZDB-PUB-101115-7
- uhi: (has fewer parts of type sensory neuron) uhi<m172/m172> (AB) ZDB-PUB-970210-18

Identifier: ZFA:0000295
Synonyms: 5th ganglion; fifth ganglion; gV; trigeminal ganglia
Parent terms: is a anatomical entity; is a cranial ganglion
